Gene set: asap1
Organism: Homo sapiens
Source: Harmonizome dataset GeneRIF Biological Term Annotations
Set type: biological term
Association: gene-biological term associations from literature-supported statements describing functions of genes
Measurement: association by literature curation
ArfGAP with SH3 domain, ankyrin repeat and PH domain 1. This gene encodes an ADP-ribosylation factor (ARF) GTPase-activating protein. The GTPase-activating activity is stimulated by phosphatidylinositol 4,5-biphosphate (PIP2), and is greater towards ARF1 and ARF5, and lesser for ARF6. This gene maybe involved in regulation of membrane trafficking and cytoskeleton remodeling. Alternatively spliced transcript variants encoding different isoforms have been found for this gene. [provided by RefSeq, Oct 2011] (NCBI Entrez Gene Database, 50807)

Genes (5):
CRKL, ASAP3, IKBKG, ASAP1, IQSEC1
